nuclear export
Sus scrofa, Gene Ontology annotations

The directed movement of substances out of the nucleus.

Identifier: GO:0051168
Synonyms: export from nucleus; nucleus export; substance nuclear export
Parent terms: is a nucleocytoplasmic transport
Child terms with annotated genes: ribosomal subunit export from nucleus (10); RNA export from nucleus (68); protein export from nucleus (22)
Aspect: biological process
Evidence codes: IBA biological aspect of ancestor; IEA electronic annotation

Genes annotated directly (3):
- RANBP1 (RAN binding protein 1): involved in, IBA
- RANGAP1 (Ran GTPase activating protein 1): involved in, IBA; IEA
- RGPD4 (RANBP2 like and GRIP domain containing 4): involved in, IBA; IEA

Genes annotated directly: involved in, IEA (12):
IPO13 XPO7 LZTS2 NEMF ATXN1 TNPO3 RITA1 LSG1 EIF4ENIF1 MALT1 HNRNPA1 TPR

Further genes annotated to more specific terms (90):
A0A5G2QIU1, A0A8W4F7V8, A0A8W4F892, A0A8W4FF30, A0A8W4FGL5, A0A8W4FJ50, A0A8W4FRL2, ANKLE1, CALR, CCHCR1, CHTOP, CSE1L, DDX19B, DDX25, DDX39A, DDX39B, DESI1, EGR2, EIF4A3, EIF6, ENY2, F1RYG3, F1RYG7, F1SRM6, FMR1,
FYTTD1, GLE1, LOC100524144, LOC110258677, LTV1, MAGOH, MCM3AP, NCBP1, NCBP2, NCBP2L, NCBP3, NOP9, NPAP1, NPM1, NUP107, NUP133, NUP153, NUP155, NUP160, NUP188, NUP214, NUP42, NUP62, NUP85, NUP88,
NUP93, NUP98, NUTF2, NXF1, NXT1, NXT2, PABPN1, PCID2, PHAX, PKD1, POLDIP3, POM121C, RAE1, RAN, RANBP17, RANBP3L, RBM15B, RBM8A, SARNP, SDAD1, SEM1, SRSF3, SSB, STRADA, STRADB,
TGFB1, THOC1, THOC2, THOC3, THOC5, THOC6, XPO1, XPO4, XPO5, XPO6, XPOT, YTHDC1, ZC3H11A, ZC3H11D, ZDHHC18
